bacteriuria
Mus musculus, Rat Genome Database disease ontology annotations

A urinary system disease which consists of the presence of bacteria in urine.

Identifier: DOID:1412
Synonyms: bacteriurias
Parent terms: is a urinary tract infection; is a urinary system disease
Evidence codes: IMP mutant phenotype

Genes annotated directly (1):
- Cd209b (CD209b antigen): IMP PMID:31998663
